Cell type: Sperm, Testicle
Species: Macaca fascicularis
Database: singleCellBase
Papers: Single-Cell RNA Sequencing of the Cynomolgus Macaque Testis Reveals Conserved Transcriptional Profiles during Mammalian Spermatogenesis
Tissue: Testicle

Markers, PMID 32795394 (3):
PRM2 OAZ3 CRISP2
